Organism: Rattus norvegicus
Source: Rat Genome Database disease ontology annotations
Evidence codes: ISO sequence orthology; ISS sequence or structural similarity

Genes annotated directly (4):
- Gjb3 (gap junction protein, beta 3): ISO from CTD; ISO from OMIM; ISO from ClinVar PMID:12791041
- Gjb2 (gap junction protein, beta 2): ISO from CTD; ISO from OMIM; ISO from ClinVar PMID:10049954; 3 more
- Gjb6 (gap junction protein, beta 6): ISO from CTD; ISO from OMIM; ISO from ClinVar PMID:10471490; 1 more
- Cryl1 (crystallin, lambda 1): ISO from ClinVar PMID:15994881

Disease: autosomal recessive nonsyndromic deafness 1A
An autosomal recessive nonsyndromic deafness that is characterized by prelingual onset with usually stable hearing loss and has material basis in mutation in the GJB2 gene on chromosome 13q12.
Identifier: DOID:0110475
Synonyms: autosomal recessive deafness 1A; AUTOSOMAL RECESSIVE DEAFNESS TYPE 1A; AUTOSOMAL RECESSIVE NONSYNDROMIC HEARING LOSS 1A; DFNB1A; digenic deafness GJB2/GJB3; digenic deafness GJB2/GJB6
Parent terms: is a autosomal recessive nonsyndromic deafness; is a digenic disease
